central nervous system cancer
Homo sapiens, Harmonizome dataset GWASdb SNP-Disease Associations

A nervous system cancer that is located_in the central nervous system. (Human Disease Ontology, DOID_3620)

Link: http://jjwanglab.org/gwasdb/gwasdb2/gwasdb2/go_trait/DOID:3620
Set type: disease
Association: gene-disease associations by manual GWAS curation
Measurement: genetic association by data aggregation from genome-wide association and other genetic association studies

Genes (34):
TERT, CDKN2B-AS1, CDKN2B, MLLT10, SLC25A24, RTEL1, PHLDB1, KIF26B, SHANK2, SMYD3, SLC35A3, EGFR, DBT, TRAF5, ACOT11, SSBP2, PLA2G4A, MIR205HG, KAZN, SVBP, RLF, PLD5, SLC71A1, TRMT13, SASS6,
OR2M7, LEPR, LRP1B, PARD3B, ANKAR, VWA3B, PMS1, SRBD1, SPP2
